Organism: Homo sapiens
Source: Harmonizome dataset Pathway Commons Protein-Protein Interactions
Set type: interacting protein
Association: protein-protein associations from low-throughput or high-throughput protein-protein interaction data
Measurement: association by data aggregation

Genes (173):
ACADM ACTC1 ACTL6A ADH5 ADNP APP APPL1 ARHGAP35 ARID1A ARID4A ARID4B ARID5B ARNT2 ATF7 BBX BCL11B BCL6 BEND3 BRMS1 BRMS1L CACNA1A CDCA3 CDK2AP1 CDK4 CDK6
CDYL CHD3 CHD4 CSMD1 CSNK2A1 CSNK2B CTBP1 DDX6 DNAH9 DNAJA1 DNTTIP1 DROSHA E2F3 EBF1 EHMT1 EHMT2 EIF2AK3 EIF4ENIF1 ELF1 EMSY EPHB6 ERCC5 ESD GATAD1 GATAD2A
GATAD2B GSE1 HBG2 HDAC1 HDAC2 HDAC4 HDAC5 HDAC9 HDIP1 HELZ2 HMG20A HMG20B HNF1A HSF4 IDH2 IDI2 IKZF1 IKZF2 ING1 ING2 IPO5 KDM1A KDM2A KDM5A KIF13B
KMT2B KPNA1 KPNA3 KPNA4 KPNA6 LPAR2 LPAR4 LSM1 MAPK8IP3 MBD2 MBD3 MED23 MIDEAS MIER1 MIER2 MIER3 MTA1 MTA2 MTA3 MTMR6 NARS1 NCOR2 NKRF NR2E1 NR2E3
NR2F1 NR2F2 NR2F6 OLA1 OSBPL1A PANX3 PARP12 PCDH9 PFDN2 PFDN5 PFDN6 PHF12 PHF21A PLPP3 POU2F3 PPARGC1A PWWP2A RB1 RBBP4 RBBP7 RCOR1 RCOR2 RCOR3 RERE RREB1
SAE1 SAP130 SAP30 SAP30L SENP7 SIN3A SIN3B SINHCAF SIRT1 SMO SNRNP70 SPEN SPTLC2 SRRM2 SUDS3 SUMO1 SUMO2 SUMO3 TBL1XR1 TNFRSF8 TNRC18 TRAF3IP3 TRERF1 TRIB3 TRMT61A
TXNDC5 UBC UTP6 VBP1 WDR35 WDR5 WNK4 WNT16 YME1L1 YY1 ZBTB2 ZMYM2 ZMYM3 ZMYND8 ZNF217 ZNF443 ZNF512B ZNF516 ZNF521 ZNF592 ZNF609 ZNF687 ZNF827

Gene set: BCL11A
B-cell CLL/lymphoma 11A (zinc finger protein). This gene encodes a C2H2 type zinc-finger protein by its similarity to the mouse Bcl11a/Evi9 protein. The corresponding mouse gene is a common site of retroviral integration in myeloid leukemia, and may function as a leukemia disease gene, in part, through its interaction with BCL6. During hematopoietic cell differentiation, this gene is down-regulated. It is possibly involved in lymphoma pathogenesis since translocations associated with B-cell malignancies also deregulates its expression. Multiple transcript variants encoding several different isoforms have been found for this gene. [provided by RefSeq, Jul 2008] (NCBI Entrez Gene Database, 53335)
Link: http://www.ncbi.nlm.nih.gov/gene/53335
